GO term: negative regulation of cAMP-dependent protein kinase activity
Species: Homo sapiens
Database: Gene Ontology annotations
Description: Any process that stops, prevents or reduces the frequency, rate or extent of cAMP-dependent protein kinase activity.
Identifier: GO:2000480
Synonyms: negative regulation of 3',5' cAMP-dependent protein kinase activity; negative regulation of 3',5'-cAMP-dependent protein kinase activity; negative regulation of adenosine 3',5'-cyclophosphate-dependent protein kinase activity; negative regulation of ATP:protein phosphotransferase (cAMP-dependent) activity; negative regulation of cAMP-dependent protein kinase, intrinsic catalyst activity; negative regulation of cyclic AMP-dependent protein kinase activity
Parent terms: is a negative regulation of protein serine/threonine kinase activity; is a regulation of cAMP-dependent protein kinase activity
Aspect: biological process
Evidence codes: IDA direct assay

Genes annotated directly (1):
- PKIA (cAMP-dependent protein kinase inhibitor alpha): acts upstream of or within, IDA PMID:7905001
